Phenotype: abnormal myocardium compact layer morphology
Species: Mus musculus
Database: Mouse Genome Informatics, Mammalian Phenotype annotations of single-gene genotypes
Description: any structural anomaly of the outer, dense layer of the myocardium uniting the epicardium and myocardium
Identifier: MP:0004056
Synonyms: abnormal compact subepicardial layer morphology; abnormal heart compact layer; abnormal myocardial compact layer morphology; abnormal subepicardial layer morphology; abnormal subepicardium morphology
Parent terms: is a abnormal myocardium layer morphology
Child terms with annotated genes: thin myocardium compact layer (45); ventricular myocardium compact layer hypoplasia (4); thick myocardium compact layer (1)

Genes whose perturbation gives this phenotype (31):
- Abl1 (Abl proto-oncogene 1, non-receptor tyrosine kinase): Abl1<tm1Mlg>/Abl1<tm1Mlg> PMID:20080568
- avc3: avc3/avc3 PMID:20511334
- b2b1876Clo: b2b1876Clo/b2b1876Clo
- b2b1879Clo: b2b1879Clo/b2b1879Clo
- b2b2025.2Clo: b2b2025.2Clo/b2b2025.2Clo
- b2b2025Clo: b2b2025Clo/b2b2025Clo
- b2b2459Clo: b2b2459Clo/b2b2459Clo
- b2b246Clo: b2b246Clo/b2b246Clo
- b2b2739Clo: b2b2739Clo/b2b2739Clo
- b2b3260.2Clo: b2b3260.2Clo/b2b3260.2Clo
- b2b3260Clo: b2b3260Clo/b2b3260Clo
- Bmpr2 (bone morphogenetic protein receptor type 2): Bmpr2<b2b2556Clo>/Bmpr2<b2b2556Clo>
- Calcrl (calcitonin receptor-like): Calcrl<tm1Kmca>/Calcrl<tm1Kmca> PMID:16537897
- Casz1 (castor zinc finger 1): Casz1<Gt(CJ0565)Wtsi>/Casz1<Gt(CJ0565)Wtsi> PMID:25190801
- Evl (Ena-vasodilator stimulated phosphoprotein): Evl<b2b2600Clo>/Evl<b2b2600Clo>
- Gata4 (GATA binding protein 4): Gata4<tm1Wtp>/Gata4<tm1Wtp> PMID:15464586
- Hspg2 (perlecan (heparan sulfate proteoglycan 2)): Hspg2<tm1Ref>/Hspg2<tm1Ref> PMID:10579729
- Jarid2 (jumonji and AT-rich interaction domain containing 2): Jarid2<Gt(ROSA)1Gel>/Jarid2<Gt(ROSA)1Gel> PMID:10807864
- Lrp2 (low density lipoprotein receptor-related protein 2): Lrp2<b2b2671Clo>/Lrp2<b2b2671Clo>
- Mapk7 (mitogen-activated protein kinase 7): Mapk7<b2b2346Clo>/Mapk7<b2b2346Clo>
- Myh10 (myosin, heavy polypeptide 10, non-muscle): Myh10<tm2Rsad>/Myh10<tm2Rsad> PMID:29084269; Myh10<b2b2437Clo>/Myh10<b2b2437Clo>; Myh10<ehc>/Myh10<ehc> PMID:29084269; 1 more
- Nfat5 (nuclear factor of activated T cells 5): Nfat5<tm1Skc>/Nfat5<tm1Skc> PMID:21765887
- Nipbl (NIPBL cohesin loading factor): Nipbl<Gt(RRS564)Byg>/Nipbl<+> PMID:19763162
- Pdpn (podoplanin): Pdpn<tm1Acgg>/Pdpn<tm1Acgg> PMID:18265012
- Qrich1 (glutamine-rich 1): Qrich1<b2b2404Clo>/Qrich1<b2b2404Clo>
- Rb1cc1 (RB1-inducible coiled-coil 1): Rb1cc1<tm1.2Guan>/Rb1cc1<tm1.2Guan> PMID:17015619
- Rbp4 (retinol binding protein 4, plasma): Rbp4<tm1Gott>/Rbp4<tm1Gott> PMID:12663486
- Rxra (retinoid X receptor alpha): Rxra<tm1Rev>/Rxra<tm1Rev> PMID:7926783; Rxra<tm1Rev>/Rxra<+> PMID:8823298
- Tbx18 (T-box18): Tbx18<tm1.1Mwmy>/Tbx18<tm1.1Mwmy> PMID:24016759
- Tll1 (tolloid-like): Tll1<b2b2476Clo>/Tll1<b2b2476Clo>
- Traf6 (TNF receptor-associated factor 6): Traf6<tm2a(EUCOMM)Wtsi>/Traf6<tm2a(EUCOMM)Wtsi>

Further genes annotated to more specific terms (45):
Adgrg6, Arid2, Arid3a, Atp11a, Atp2a2, Brd2, Calr, Chd4, Crebbp, Egln1, Ep300, Fes, Fgfr2, Flrt2, Foxp1, Gja1, Grk2, Hdac2, Hexim1, Hhex, Hopx, Jmjd6, Map3k7, Mapk11, Med1,
Mycn, Myl2, Ncoa6, Nodal, Nprl3, Pparg, Ptpn11, Rbpms, Shroom3, Slc39a8, Smarcd3, Sptan1, Sptbn1, Srsf5, Ssr2, Vcam1, Vegfa, Xirp2, Ywhae, Zfpm2
